# Paraoxon

Organism: Homo sapiens
Source: Harmonizome dataset CTD Gene-Chemical Interactions
Set type: chemical
Association: gene-chemical associations by manual literature curation
Measurement: association by literature curation

An aryl dialkyl phosphate where both the alkyl groups are ethyl and the aryl group is 4-nitrophenyl. (Chemical Entities of Biological Interest Ontology, CHEBI_27827)

Genes (36):
ILF2, NCEH1, ATP5F1B, PON1, CHRNB2, PNPLA6, TPM4, PNLIPRP2, LIPA, ALB, IL2, ACHE, BCHE, ARHGDIA, FAAH, CES3, H2AC12, ZFYVE19, HNRNPC, HSP90AA1, NR1I3, CES2, ABCA1, H2BC21, ACTB,
TUFM, ESR1, CNR1, MCL1, PHB1, LMNB2, CES1, CASP12, HSP90AB1, CHRNA4, ENO1

Link: http://ctdbase.org/detail.go?type=chem&acc=D010261
